Organism: Homo sapiens
Source: HGNC gene groups

Members (4):
MIR29A, MIR29B1, MIR29C, MIR29B2

Gene group: MicroRNA MIR29 family
References: PMID:22214600.
Identifier: HGNC group 1701
Parent terms: subgroup of MicroRNAs (MIR)
